Organism: Homo sapiens
Source: Harmonizome dataset HPO Gene-Disease Associations
Set type: phenotype
Association: gene-phenotype associations by mapping disease genes to disease phenotypes
Measurement: association by data aggregation

Genes (8):
SLC16A1, POMC, ABCC8, PROP1, GCK, INSR, HADH, GLUD1

Gene list: hypoglycemic seizures
Link: http://compbio.charite.de/hpoweb/showterm?id=HP:0002173
